GOBP_NEGATIVE_REGULATION_OF_INTERLEUKIN_1_BETA_PRODUCTION
Mus musculus, MSigDB 2026.2.Mm, GO biological process

negative regulation of interleukin-1 beta production

Exact source: GO:0032691

Members (37):
Ghsr, Tnfaip3, Elf4, Ffar1, Spag11a, Gltpd2, Git1, Rad21, Nlrc3, Serpinb3c, Serpinb3a, Siglech, Gstp1, Gdnf, Trem2, Gstp2, Acp5, Errfi1, Cptp, Serpinb1a, Chrna7, Arrb2, Apoa1, Mefv, Gstp3,
Serpinb3b, Aqp4, Serpinb3d, Zc3h12a, Nlrp3, Igf1, Cx3cr1, Pml, Ffar4, Serpinb1c, Serpinb1b, Ghrl
